Organism: Mus musculus
Source: RegNetwork

Targets (278):
2610528J11Rik, 4930579F01Rik, 4931414P19Rik, a, Abcc12, Acy3, Adcy9, Adgrl1, AI837181, Aifm3, Akt3, Ammecr1l, Anapc16, Ankrd29, Aqp5, Arl2, Arnt, Asic4, Atat1, Atp1b4, Atp5mc2, Atxn2, Baiap2, Banf1, Bap1,
Bcorl1, Brpf1, C87414, C87436, Cacna1i, Cacna1s, Cacna2d1, Camk2a, Ccdc70, Ccnd3, Cdk16, Cep170, Chd3, Chd6, Chl1, Chtf8, Cimap3, Cldn19, Clec1a, Clec2m, Cnot2, Cntfr, Cops7b, Copz1, Crtam,
Crybb2, Csnk1g1, Ctdspl, Cutc, Cxcl14, Cxxc4, Cyp46a1, Cyyr1, Dcaf11, Dctn3, Dcx, Dedd, Disp2, Dnd1, Dnm1, Dohh, Edc4, Efna5, Eif5b, Elovl6, Epb41, Ergic1, Eri3, Exosc5, Fam168a,
Fam78b, Fbxo44, Fcrla, Fgf4, Foxf2, Fpgs, Fxr2, Fzd7, Gata3, Gfra1, Gigyf1, Git1, Glyctk, Gmeb1, Gpc4, Gpr61, Grina, Gripap1, Grm3, Gsg1l, Gsn, H3f3b, Hap1, Has3, Hax1,
Herpud1, Hic2, Hjv, Hmgn2, Htr7, Ier2, Ikbkg, Il16, Il5, Ip6k1, Isoc1, Kcmf1, Kcna2, Kcnf1, Kctd5, Kdm1b, Kif21b, Kl, Klc4, Klhl18, Krt79, Lamtor1, Lce1m, Lcorl, Lhfpl4,
Lif, Limd2, Lingo2, Ltbr, Lypd3, Mageb4, Mageh1, Mapk9, Mapre2, Mcf2l, Mcmbp, Me3, Mecp2, Mex3a, Mgat3, Mid1, Miip, Mmadhc, Mmd, Mmp24, Mn1, Mnt, Mtch2, Mtcl2, Mthfd2,
Myt1l, Naga, Nek9, Nfat5, Nlrc3, Nr6a1, Nrf1, Nrp2, Nsmf, Oas1h, Pakap, Palm, Pan2, Papola, Pcdh10, Pcdh17, Pdpk1, Pdzk1, Pgm5, Phc1, Phf23, Pigu, Pik3r1, Pitx3, Pkdcc,
Plaur, Plpp2, Polr3e, Pomt2, Ppip5k1, Ppp1r9a, Ppp2r5c, Prkag2, Prpf40b, Prrc1, Psmd3, Ptpn1, Ptprn2, Ptrh1, Rad51d, Rasl10b, Rbfox2, Rdh12, Reps1, Rgs3, Rnf38, Rnf44, Rp1l1, Rps3, Rragc,
Rspry1, Scn4a, Sdc4, Sec31b, Sephs2, Sftpc, Sh2d3c, Sh3bp1, Sh3pxd2a, Shank3, Shisa6, Shisa7, Shroom1, Siglec1, Sik1, Slc14a1, Slc25a28, Slc29a1, Slc36a1, Slc6a5, Slco5a1, Slpi, Smg1, Smpd3, Snca,
Snrpb, Soat2, Sort1, Sp5, Sp7, Spry4, Ssbp4, St6galnac6, Stac2, Stard3, Stat2, Stc1, Stk16, Stk24, Stmn4, Stox2, Sugp2, Taf12, Taok2, Tbr1, Tcp11, Tent4b, Thop1, Tmem116, Tmem121b,
Tmem178, Traip, Trank1, Trp53inp1, Tsc1, Tsr2, Ttbk1, Ttyh1, Ube2g1, Ubn2, Usp2, Usp9x, Vdac2, Vps25, Vwc2l, Whr1, Wipf2, Yes1, Zdhhc9, Zfand2b, Zfp143, Zfp219, Zfp608, Zfp641, Zfp827,
Zmym3, Zmynd11, Zswim9

Regulator: mmu-miR-504-5p
